Organism: Homo sapiens
Source: Harmonizome dataset ClinVar Gene-Phenotype Associations 2025
Set type: phenotype
Association: gene-phenotype associations by crowd-sourced curation
Measurement: genetic association by literature curation

Genes (18):
AIFM1, DIAPH1, DSPP, ESPN, FGF3, GJB2, JAG1, KARS1, LOXHD1, MYH9, PJVK, SLC26A4, SOX10, TBL1Y, TECTA, TRIOBP, TRMU, USH2A

Gene set: Deafness
An inherited or acquired condition characterized by a partial or complete loss of hearing in one or both ears. The level of impairment varies from a mild but important loss of sensitivity to a total loss of hearing.. An inherited or acquired condition characterized by the complete loss of the ability to hear from one or both ears.|A partial or complete loss o f hearing in one or both ears; the level of impairment varies from a mild but important loss of sensitivity to a total loss of hearing. (Experimental Factor Ontology, EFO_0001063)
Link: https://www.ncbi.nlm.nih.gov/medgen/C0011053
